GO term: membrane assembly
Species: Macaca mulatta
Database: Gene Ontology annotations
Description: The aggregation, arrangement and bonding together of a set of components to form a membrane.
Identifier: GO:0071709
Parent terms: is a cellular component assembly; is a membrane organization; part of membrane biogenesis
Child terms with annotated genes: membrane raft assembly (11); nuclear membrane reassembly (19); postsynaptic membrane assembly (5); presynaptic membrane assembly (5); cornified envelope assembly (5)
Aspect: biological process
Evidence codes: IBA biological aspect of ancestor; IEA electronic annotation

Genes annotated directly (4):
- ANK3 (ankyrin 3): involved in, IEA
- SPTBN1 (spectrin beta, non-erythrocytic 1): involved in, IEA
- TLCD1 (TLC domain containing 1): involved in, IBA; IEA
- TLCD2 (TLC domain containing 2): involved in, IBA; IEA

Further genes annotated to more specific terms (41):
CHMP5, CHMP2A, CDH2, LEMD3, DMKN, CAV3, LEMD2, CHMP4C, A0A1D5QK65, EMP2, CHMP2B, LRCH4, FLOT1, HDAC3, CHMP3, MAFB, NLGN3, LRP4, NLGN1, CHMP7, CHMP4B, CHMP6, PACSIN2, A0A5F8A6J7, CHMP4A,
SPAST, CAV2, TM9SF1, UGCG, ANXA2, STX2, RFTN1, ILK, BROX, NLGN2, REEP4, CAV1, ARFGAP3, CHMP1B, NLGN4X, ANKLE2
